metanephric mesenchymal cell migration
Mus musculus, Gene Ontology annotations

The orderly movement of undifferentiated metanephric mesenchymal cells (precursors to metanephric mesangial cells) from the mesenchyme into the cleft of the developing glomerulus, during development of the metanephros.

Identifier: GO:0035789
Parent terms: is a cell migration involved in metanephros development
Aspect: biological process
Evidence codes: ISO sequence orthology

Genes annotated directly (1):
- Pdgfrb (platelet derived growth factor receptor, beta polypeptide): involved in, ISO
